Relations of Homo sapiens TESMIN in curated interaction databases, through Pathway Commons

TESMIN interacts with DSG4 (BioGRID) [PMID 33961781]; FNDC3B (IntAct/BioGRID) [PMID 32296183]; GRPEL1 (BioGRID) [PMID 33961781]; HIF1AN (BioGRID) [PMID 33961781]; HNRNPL (BioGRID) [PMID 28611215]; HSPA9 (BioGRID) [PMID 33961781]; KLHL15 (BioGRID) [PMID 33961781]; LIN37 (BioGRID) [PMID 33961781]; LIN9 (BioGRID) [PMID 33961781]; MAPK8IP3 (BioGRID) [PMID 33961781]; MTHFD2L (BioGRID) [PMID 33961781]; MYDGF (IntAct/BioGRID) [PMID 30021884]; NRF1 (IntAct/BioGRID) [PMID 32296183]; OR4X2 (BioGRID) [PMID 33961781]; TRAPPC10 (BioGRID) [PMID 33961781]; TRAPPC14 (BioGRID) [PMID 33961781]; TRAPPC2 (BioGRID) [PMID 33961781]; TRAPPC2B (BioGRID) [PMID 33961781]; TRAPPC2L (BioGRID) [PMID 33961781]; TRAPPC3 (BioGRID) [PMID 33961781]; TRAPPC4 (BioGRID) [PMID 33961781]; TRAPPC5 (BioGRID) [PMID 33961781]; TRAPPC6B (BioGRID) [PMID 33961781]; TRAPPC9 (BioGRID) [PMID 33961781].